# 19061838-TableS10

Organism: Homo sapiens
Source: Harmonizome dataset GeneSigDB Published Gene Signatures
Set type: PubMedID
Association: gene-PubMedID associations by PubMedID of publication reporting gene signature
Measurement: association by data aggregation

Genes (16):
AFP, ALDH2, APCS, APOC4, AQP9, BUB1, C1S, CYP2E1, DLGAP5, DUSP9, E2F5, GHR, HPD, IGSF1, NLE1, RPL10A

Study: PMID:19061838
Link: http://genesigdb.org/genesigdb/signaturedetail.jsp?signatureId=19061838-TableS10
